Organism: Homo sapiens
Source: Harmonizome dataset GeneRIF Biological Term Annotations
Set type: biological term
Association: gene-biological term associations from literature-supported statements describing functions of genes
Measurement: association by literature curation

Genes (139):
A2M, AKT1, AKT1S1, AR, ARF1, ATG13, ATG5, ATM, BCL2, BCL2L1, BIRC5, BNIP3, BRAF, BRSK2, CAMKK2, CCNB1, CCND1, CDH1, CDK1, CHUK, CILK1, CIP2A, CRTC1, CRTC2, CXCL12,
CXCR4, DAPK1, DCTN1, DDIT4, EEF2K, EIF3A, EIF4E, EIF4EBP1, EIF4EBP2, EPAS1, EPHA2, F2, FKBP8, FOXO1, FSCN1, GAA, GLUD1, GRB10, GSK3B, HIF1A, HSPA5, IFNG, IGF1R, INS, INSR,
IRS1, ISCU, KIF2A, KIF2C, KRAS, LAMTOR1, LAMTOR2, LAMTOR3, LAMTOR4, LAMTOR5, LARS1, LMNA, LRP6, MAP4K3, MAPK1, MAPK3, MAPK8, MAPKAPK5, MARK4, MID1, MIR451A, MKNK1, MLST8, MTOR, NAMPT,
NF2, NR4A1, NTS, NUAK1, OAZ1, P2RY12, PAIP1, PARP1, PDE4D, PDIA3, PDK1, PIK3C3, PIK3CA, PIM2, PLD1, PPP2CA, PRKAA1, PRKAB1, PRKDC, PRR5, PRR5L, RAB5A, RALA, RALGDS, RAPGEF3,
RB1CC1, RHEB, RHEBP1, RHOA, RICTOR, RPS6KB1, RPS6KB2, RPTOR, RRAGB, SESN3, SH3BP4, SIRT4, SLC1A5, SLC2A3, SLC36A1, SLC36A4, SLC38A9, SPAG5, SQSTM1, SRSF1, STIM1, STK11, STRADA, TBC1D7, TCF7L2,
TELO2, TFEB, TIPRL, TP53, TP63, TPT1, TRAF6, TSC1, TSC2, TTI1, ULK1, USP9X, VEGFA, YWHAQ

Set: mtorc1
